# resistance to benzamidine (part 2 of 2)

Organism: Schizosaccharomyces pombe
Source: PomBase single-locus phenotype annotations

An increased chemical resistance phenotype observed in the vegetative growth phase of the life cycle in which cells grow in the presence of a higher concentration of benzamidine than normal.

Genes whose perturbation gives this phenotype, continued:
- pro1: pro1delta (deletion, cell growth assay) PMID:37787768
- ric1: ric1delta (deletion, cell growth assay) PMID:37787768
- SPOM_SPCC126.08C: SPCC126.08cdelta (deletion, cell growth assay) PMID:37787768
- mca1: mca1delta (deletion, cell growth assay) PMID:37787768
- hta1: hta1delta (deletion, cell growth assay) PMID:37787768
- osh41: osh41delta (deletion, cell growth assay) PMID:37787768
- rpl1601: rpl1601delta (deletion, cell growth assay) PMID:37787768
- rpl2801: rpl2801delta (deletion, cell growth assay) PMID:37787768
- mus7 (DNA repair protein Mus7/Mms22): mus7delta (deletion, cell growth assay) PMID:37787768
- pdc2 (topoisomerase II-associated deadenylation-dependent mRNA-decapping factor): pdc2delta (deletion, cell growth assay) PMID:37787768
- rpl3702: rpl3702delta (deletion, cell growth assay) PMID:37787768
- ght5: ght5delta (deletion, cell growth assay) PMID:37787768
- rps1201: rps1201delta (deletion, cell growth assay) PMID:37787768
- ddb1: ddb1delta (deletion, cell growth assay) PMID:37787768
- tra1: tra1delta (deletion, cell growth assay) PMID:37787768
- rpb9 (DNA-directed RNA polymerase II core subunit Rpb9): rpb9delta (deletion, cell growth assay) PMID:37787768
- rpl501: rpl501delta (deletion, cell growth assay) PMID:37787768
- emc1: emc1delta (deletion, cell growth assay) PMID:37787768
- zip2: zip2delta (deletion, cell growth assay) PMID:37787768
- atg43: atg43delta (deletion, cell growth assay) PMID:37787768
- png1: png1delta (deletion, cell growth assay) PMID:37787768
- sei1: sei1delta (deletion, cell growth assay) PMID:37787768
- SPOM_SPCC594.02C: SPCC594.02cdelta (deletion, cell growth assay) PMID:37787768
- arf6: arf6delta (deletion, cell growth assay) PMID:37787768
- agn1: agn1delta (deletion, cell growth assay) PMID:37787768
- SPOM_SPBC530.11C: SPBC530.11cdelta (deletion, cell growth assay) PMID:37787768
- res2: res2delta (deletion, cell growth assay) PMID:37787768
- trm5: trm5delta (deletion, cell growth assay) PMID:37787768
- mto1: mto1delta (deletion, cell growth assay) PMID:37787768
- ssu72: ssu72delta (deletion, cell growth assay) PMID:37787768
- set1: set1delta (deletion, cell growth assay) PMID:37787768
- SPOM_SPAC694.02: SPAC694.02delta (deletion, cell growth assay) PMID:34984977
- par1: par1delta (deletion, cell viability assay) PMID:34984977
- pcr1: pcr1delta (deletion, cell growth assay) PMID:37787768
- SPOM_SPAP27G11.14C: SPAP27G11.14cdelta (deletion, cell growth assay) PMID:37787768
- imp2 (F-BAR domain protein Imp2): imp2delta (deletion, cell growth assay) PMID:37787768
- scs7: scs7delta (deletion, cell growth assay) PMID:37787768
- lvs1: lvs1delta (deletion, cell growth assay) PMID:37787768
- rhn1: rhn1delta (deletion, cell growth assay) PMID:37787768
- gyp51: gyp51delta (deletion, cell growth assay) PMID:37787768
- dcn1: dcn1delta (deletion, cell growth assay) PMID:37787768
- uba42: uba42delta (deletion, cell growth assay) PMID:37787768
- vps28 (ESCRT-I subunit protein VPS28): vps28delta (deletion, cell growth assay) PMID:37787768
- rpl2702: rpl2702delta (deletion, cell growth assay) PMID:37787768
- dri1: dri1delta (deletion, cell viability assay) PMID:34984977
- brl2: brl2delta (deletion, cell growth assay) PMID:37787768
- fim1: fim1delta (deletion, cell growth assay) PMID:37787768
- cnt5: cnt5delta (deletion, cell growth assay) PMID:37787768
- sep1: sep1delta (deletion, cell growth assay) PMID:37787768
- sec28: sec28delta (deletion, cell growth assay) PMID:37787768
- cox12: cox12delta (deletion, cell growth assay) PMID:37787768
- erf2: erf2delta (deletion, cell growth assay) PMID:37787768
- cbp1: cbp1delta (deletion, cell growth assay) PMID:37787768
- qcr9: qcr9delta (deletion, cell growth assay) PMID:37787768
- rps502: rps502delta (deletion, cell growth assay) PMID:37787768
- rei1: rei1delta (deletion, cell growth assay) PMID:37787768
- ebs1: esl1delta (deletion, cell growth assay) PMID:37787768
- dre4: dre4delta (deletion, cell growth assay) PMID:37787768
- cbm1: cbm1delta (deletion, cell growth assay) PMID:37787768
- tip1: tip1delta (deletion, cell growth assay) PMID:37787768
- dnt1: dnt1delta (deletion, cell growth assay) PMID:37787768
- rpl1602: rpl1602delta (deletion, cell growth assay) PMID:37787768
- pcs60: pcs60delta (deletion, cell growth assay) PMID:37787768
- rad24: rad24delta (deletion, cell growth assay) PMID:37787768
- mim1: mim1delta (deletion, cell growth assay) PMID:37787768
- vps901: vps901delta (deletion, cell growth assay) PMID:37787768
- gpd2: gpd2delta (deletion, cell growth assay) PMID:37787768
- rsv1: rsv1delta (deletion, cell growth assay) PMID:37787768
- amk2: amk2delta (deletion, cell growth assay) PMID:37787768
- hot13 (protein TIM chaperone): hot13delta (deletion, cell growth assay) PMID:37787768
- mss116: mss116delta (deletion, cell growth assay) PMID:37787768
- SPOM_SPBC56F2.05C: SPBC56F2.05cdelta (deletion, cell growth assay) PMID:37787768
- ade2: ade2delta (deletion, cell growth assay) PMID:37787768
- dad2: dad2delta (deletion, cell growth assay) PMID:37787768
- SPOM_SPBC16H5.12C: SPBC16H5.12cdelta (deletion, cell growth assay) PMID:37787768
- cox5: cox5delta (deletion, cell growth assay) PMID:37787768
- sdo1 (SBDS family ribosome maturation protein Sdo1): sdo1delta (deletion, cell growth assay) PMID:37787768
- coq12: coq12delta (deletion, cell growth assay) PMID:37787768
- iss9: iss9delta (deletion, cell growth assay) PMID:37787768
- tfs1: tfs1delta (deletion, cell growth assay) PMID:37787768
- ept1: ept1delta (deletion, cell growth assay) PMID:37787768
- cuf1: cuf1delta (deletion, cell growth assay) PMID:37787768
- lem2: lem2delta (deletion, cell growth assay) PMID:37787768
- mms2: mms2delta (deletion, cell growth assay) PMID:37787768
- mpr1: mpr1delta (deletion, cell growth assay) PMID:37787768
- ubp14: ubp14delta (deletion, cell growth assay) PMID:37787768
- oxr1: oxr1delta (deletion, cell growth assay) PMID:37787768
- dbl2: dbl2delta (deletion, cell growth assay) PMID:37787768
- cmc2: cmc1delta (deletion, cell growth assay) PMID:37787768
- sua1: sua1delta (deletion, cell growth assay) PMID:37787768
- sib2: sib2delta (deletion, cell growth assay) PMID:37787768
- fkh2: fkh2delta (deletion, cell growth assay) PMID:37787768
- rpl1201: rpl1201delta (deletion, cell growth assay) PMID:37787768
- alg9 (mannosyltransferase complex subunit Alg9): alg9delta (deletion, cell growth assay) PMID:37787768
- mcs4: mcs4delta (deletion, cell growth assay) PMID:37787768
- mme1: mme1delta (deletion, cell growth assay) PMID:37787768
- sec74: sec74delta (deletion, cell growth assay) PMID:37787768
- rpl1502: rpl1502delta (deletion, cell growth assay) PMID:37787768
- SPOM_SPCC1259.16: SPCC1259.16delta (deletion, cell growth assay) PMID:37787768
- apl4: apl4delta (deletion, cell growth assay) PMID:37787768
- ppr3: ppr3delta (deletion, cell growth assay) PMID:37787768
- SPOM_SPBC1703.13C: mir1delta (deletion, cell growth assay) PMID:37787768
- swc2: swc2delta (deletion, cell growth assay) PMID:37787768
- rep2: rep2delta (deletion, cell growth assay) PMID:37787768
- rpl3801: rpl3801delta (deletion, cell growth assay) PMID:37787768
- gmh5: gmh5delta (deletion, cell growth assay) PMID:37787768
- nop52: nop52delta (deletion, cell growth assay) PMID:37787768
- trs130: trs130delta (deletion, cell growth assay) PMID:37787768
- imp1: imp1delta (deletion, cell growth assay) PMID:37787768
- sdg1: sdg1delta (deletion, cell growth assay) PMID:37787768
- sur2: sur2delta (deletion, cell growth assay) PMID:37787768
- ski7: ski7delta (deletion, cell growth assay) PMID:37787768
- mrpl39: mrpl39delta (deletion, cell growth assay) PMID:37787768
- apl2: apl2delta (deletion, cell growth assay) PMID:37787768
- SPOM_SPCC1919.04: SPCC1919.04delta (deletion, cell growth assay) PMID:37787768
- cwf11: cwf11delta (deletion, cell growth assay) PMID:37787768
- ryh1: ryh1delta (deletion, cell growth assay) PMID:37787768
- rrf1: rrf1delta (deletion, cell growth assay) PMID:37787768
- swc5: swc5delta (deletion, cell growth assay) PMID:37787768
- gsf1: gsf1delta (deletion, cell growth assay) PMID:37787768
- SPOM_SPCC613.01: SPCC613.01delta (deletion, cell growth assay) PMID:37787768
- atp25: atp25delta (deletion, cell growth assay) PMID:37787768
- tom7: tom7delta (deletion, cell growth assay) PMID:37787768
- spc2: spc2delta (deletion, cell growth assay) PMID:37787768
- ubp5: ubp5delta (deletion, cell growth assay) PMID:37787768
- ctr4: ctr4delta (deletion, cell growth assay) PMID:37787768
- sgo2: sgo2delta (deletion, cell growth assay) PMID:37787768
- SPOM_SPBPB7E8.02: SPBPB7E8.02delta (deletion, cell growth assay) PMID:37787768
- ker1: ker1delta (deletion, cell growth assay) PMID:37787768
- svp26: svp26delta (deletion, cell growth assay) PMID:37787768
- est1: est1delta (deletion, cell growth assay) PMID:37787768
- SPOM_SPBC25B2.10: cru1delta (deletion, cell growth assay) PMID:37787768
- mtx1: mtx1delta (deletion, cell growth assay) PMID:37787768
- ada1 (adenosine deaminase Ada1): ada1delta (deletion, cell growth assay) PMID:37787768
- erm1: erm1delta (deletion, cell viability assay) PMID:34984977
- ssp2: ssp2delta (deletion, cell growth assay) PMID:37787768
- php5 (CCAAT-binding factor complex histone fold subunit Php5): php5delta (deletion, cell viability assay) PMID:34984977
- wis1: wis1delta (deletion, cell viability assay) PMID:34984977
- mss1: mss1delta (deletion, cell growth assay) PMID:37787768
- SPOM_SPBP4H10.17C: SPBP4H10.17cdelta (deletion, cell growth assay) PMID:37787768
- rdl2: rdl2delta (deletion, cell growth assay) PMID:37787768
- arg6: arg6delta (deletion, cell growth assay) PMID:37787768
- hal4: hal4delta (deletion, cell growth assay) PMID:37787768
- isu1: isu1delta (deletion, cell growth assay) PMID:37787768
- arb2: arb2delta (deletion, cell growth assay) PMID:37787768
- atp17: atp17delta (deletion, cell growth assay) PMID:37787768
- nde1: nde1delta (deletion, cell growth assay) PMID:37787768
- ski3: ski3delta (deletion, cell growth assay) PMID:37787768
- sre2: sre2delta (deletion, cell growth assay) PMID:37787768
- mug165: mug165delta (deletion, cell growth assay) PMID:37787768
- arp6 (Swr1 actin-like protein Arp6): arp6delta (deletion, cell growth assay) PMID:37787768
- rpl2802: rpl2802delta (deletion, cell growth assay) PMID:37787768
- apq12: apq12delta (deletion, cell growth assay) PMID:37787768
- ies6: ies6delta (deletion, cell growth assay) PMID:37787768
- rps2801 (40S ribosomal protein eS28): rps2801delta (deletion, cell growth assay) PMID:37787768
- ssn6: ssn6delta (deletion, cell growth assay) PMID:37787768
- mic19: mic19delta (deletion, cell growth assay) PMID:37787768
- nmd5: nmd5delta (deletion, cell growth assay) PMID:37787768
- mmp2: mmp2delta (deletion, cell growth assay) PMID:37787768
- utp16: utp16delta (deletion, cell growth assay) PMID:37787768
- SPOM_SPAC27E2.03C: ola1delta (deletion, cell growth assay) PMID:37787768
- SPOM_SPAC4G9.19: SPAC4G9.19delta (deletion, cell growth assay) PMID:37787768
- arg5 (arginine specific carbamoyl-phosphate synthase subunit Arg5): arg5delta (deletion, cell growth assay) PMID:37787768
- dis32: dis32delta (deletion, cell growth assay) PMID:37787768
- cox19: cox19delta (deletion, cell growth assay) PMID:37787768
- rps1701: rps1701delta (deletion, cell growth assay) PMID:37787768
- sib3: sib3delta (deletion, cell growth assay) PMID:37787768
- cph1: cph1delta (deletion, cell growth assay) PMID:37787768
- tho7: tho7delta (deletion, cell growth assay) PMID:37787768
- prf1 (RNA polymerase II-associated Paf1 complex protein): prf1delta (deletion, cell growth assay) PMID:37787768
- acb1: acb1delta (deletion, cell growth assay) PMID:37787768
- cti6: cti6delta (deletion, cell growth assay) PMID:37787768
- abz2: abz2delta (deletion, cell growth assay) PMID:37787768
- atp7: atp7delta (deletion, cell growth assay) PMID:37787768
- SPOM_SPAC1071.09C: djc9delta (deletion, cell growth assay) PMID:37787768
- SPOM_SPCC18.17C: hsm3delta (deletion, cell growth assay) PMID:37787768
- SPOM_SPAC1F7.11C: SPAC1F7.11cdelta (deletion, cell growth assay) PMID:37787768
- rpl1902: rpl1902delta (deletion, cell growth assay) PMID:37787768
- ham1: ham1delta (deletion, cell growth assay) PMID:37787768
- SPOM_SPBC32H8.01C: vfa1delta (deletion, cell growth assay) PMID:37787768
- rad26: rad26delta (deletion, cell growth assay) PMID:37787768
- arv1: arv1delta (deletion, cell growth assay) PMID:37787768
- mso1: mso1delta (deletion, cell growth assay) PMID:37787768
- SPOM_SPAC1805.14: SPAC1805.14delta (deletion, cell growth assay) PMID:37787768
- SPOM_SPAC1039.08: soa1delta (deletion, cell growth assay) PMID:37787768
- mrh5: mrh5delta (deletion, cell growth assay) PMID:37787768
- pus7: pus7delta (deletion, cell growth assay) PMID:37787768
- dsc1: dsc1delta (deletion, cell growth assay) PMID:37787768
- adh1: adh1delta (deletion, cell viability assay) PMID:34984977
- mtg1: mtg1delta (deletion, cell growth assay) PMID:37787768
- loz1 (zf-C2H2 type transcription factor): loz1delta (deletion, cell growth assay) PMID:37787768
- rpl1102: rpl1102delta (deletion, cell growth assay) PMID:37787768
- vps17: vps17delta (deletion, cell growth assay) PMID:37787768
- SPOM_SPBC21C3.14C (uncharacterized protein): SPBC21C3.14cdelta (deletion, cell growth assay) PMID:37787768
- mhf1: mhf1delta (deletion, cell growth assay) PMID:37787768
- apn2: apn2delta (deletion, cell growth assay) PMID:37787768
- alm1: alm1delta (deletion, cell growth assay) PMID:37787768
- rpl2002: rpl2002delta (deletion, cell growth assay) PMID:37787768
- rbm8: rbm8delta (deletion, cell growth assay) PMID:37787768
- cwf12: cwf12delta (deletion, cell growth assay) PMID:37787768
- his5 (imidazoleglycerol-phosphate dehydratase His5): his5delta (deletion, cell growth assay) PMID:37787768
- dad1 (DASH complex subunit Dad1): dad1delta (deletion, cell growth assay) PMID:37787768
- bud20: bud20delta (deletion, cell growth assay) PMID:37787768
- sdj1: sdj1delta (deletion, cell growth assay) PMID:37787768
- usp102 (U1 snRNP-associated protein Usp102): usp102delta (deletion, cell growth assay) PMID:37787768
- vps26: vps26delta (deletion, cell growth assay) PMID:37787768
- rbd2: rbd2delta (deletion, cell growth assay) PMID:37787768
- bot1: bot1delta (deletion, cell viability assay) PMID:34984977
- naa20: naa20delta (deletion, cell growth assay) PMID:37787768
- SPOM_SPCC63.06: wdr89delta (deletion, cell growth assay) PMID:37787768
- gos1: gos1delta (deletion, cell growth assay) PMID:37787768
- rsc4: rsc4delta (deletion, cell growth assay) PMID:37787768
- vta1: vta1delta (deletion, cell growth assay) PMID:37787768
- chp1: chp1delta (deletion, cell growth assay) PMID:37787768
- spc19 (DASH complex subunit Spc19): spc19delta (deletion, cell growth assay) PMID:37787768
- dsc3: dsc3delta (deletion, cell growth assay) PMID:37787768
- hus5: hus5delta (deletion, cell growth assay) PMID:37787768
- gtr1: gtr1delta (deletion, cell growth assay) PMID:37787768
- new20: new20delta (deletion, cell growth assay) PMID:37787768
- srb11: srb11delta (deletion, cell growth assay) PMID:37787768
- cay1: cay1delta (deletion, cell growth assay) PMID:37787768
- zhf1: zhf1delta (deletion, cell growth assay) PMID:37787768
- swd22 (Set1C-histone-H3K4 methyltransferase complex subunit Swd2): swd22delta (deletion, cell growth assay) PMID:37787768
- zip1: zip1delta (deletion, cell growth assay) PMID:37787768
- tma23: tma23delta (deletion, cell growth assay) PMID:37787768
- SPOM_SPBC17A3.06: SPBC17A3.06delta (deletion, cell growth assay) PMID:37787768
- atp10: atp10delta (deletion, cell growth assay) PMID:37787768
- cor1: cor1delta (deletion, cell growth assay) PMID:37787768
- gcn5: gcn5delta (deletion, cell growth assay) PMID:37787768

Identifier: FYPO:0009036
Synonyms: resistance to benzamidine during vegetative growth; resistant to benzamidine
Parent terms: is a increased resistance to chemical during vegetative growth
